GO term: positive regulation of extracellular matrix organization
Species: Mus musculus
Database: Gene Ontology annotations
Description: Any process that activates or increases the frequency, rate or extent of extracellular matrix organization.
Identifier: GO:1903055
Synonyms: positive regulation of extracellular matrix organisation; up regulation of extracellular matrix organisation; up regulation of extracellular matrix organization; up-regulation of extracellular matrix organisation; up-regulation of extracellular matrix organization; upregulation of extracellular matrix organisation
Parent terms: is a positive regulation of cellular component organization; is a regulation of extracellular matrix organization
Regulates: positively regulates extracellular matrix organization
Child terms with annotated genes: positive regulation of extracellular matrix constituent secretion (5); positive regulation of extracellular matrix disassembly (14); positive regulation of extracellular matrix assembly (11); positive regulation of collagen fibril organization (4)
Aspect: biological process
Evidence codes: IEA electronic annotation; IMP mutant phenotype; ISO sequence orthology

Genes annotated directly (3):
- Rb1 (RB transcriptional corepressor 1): involved in, IMP (occurs in aortic valve leaflet; part of aortic valve morphogenesis) PMID:29304157
- Cflar (CASP8 and FADD-like apoptosis regulator): involved in, ISO; IEA
- Abl1 (Abl proto-oncogene 1, non-receptor tyrosine kinase): involved in, ISO; IEA

Further genes annotated to more specific terms (31):
Agt Bmp2 Carmil2 Clasp1 Clasp2 Colgalt1 Cpb2 Cttn Ddr2 Efemp2 Emilin1 Fscn1 Ier3ip1 Il6 Mad2l2 Meltf Ndrg4 Pdpn Plau Plaur Popdc1 Rgcc Sema5a Smad3 Smad4
Sox9 Stat3 Tgfb1 Tgfb2 Tgfbr1 Tnxb
